Kinome_2530
Homo sapiens, DSigDB

Evidence: kinase inhibitor profiling, Roche panel

Targets (4):
- FYN (FYN proto-oncogene, Src family tyrosine kinase): Ki 1.25893 nM
- LCK (LCK proto-oncogene, Src family tyrosine kinase): Ki 2.51189 nM
- MAP2K1 (mitogen-activated protein kinase kinase 1): Ki 5.01187 nM
- MAP2K2 (mitogen-activated protein kinase kinase 2): Ki 6.30957 nM
